# Monocytes, Embryos

Organism: Mus musculus
Source: singleCellBase
Tissue: Embryos

Markers, PMID 31907410 (2):
Ccr2, Ly6c2

Markers, PMID 31907410 (2):
Ccr2 Ly6c2

Papers: Erythromyeloid progenitors give rise to a population of osteoclasts that contribute to bone homeostasis and repair
